Organism: Homo sapiens
Source: Enrichr library DisGeNET
Set type: genes associated with a disease
Resource: https://www.disgenet.org

Genes (17):
AGT, ASIC5, CBLL2, CFTR, CYP11B2, HGS, MUL1, NEDD4, NEDD4L, NR3C2, PRKN, REN, SCNN1A, SCNN1B, SCNN1G, UBE2K, UBE2S

Gene set: Liddle Syndrome
